Set: Misaligned Incisors MP:0030541
Species: Mus musculus
Database: Enrichr library MGI Mammalian Phenotype Level 4 2024
Set type: genes associated with a phenotype
Resource: http://www.informatics.jax.org/

Genes (10):
Ibsp Mtf2 Tgfb1 Ccnd1 Ltbp3 Fgf9 Fgfr3 Antxr1 Pitx2 Ctnnb1
